Organism: Homo sapiens
Source: Enrichr library Rummagene kinases
Set type: gene sets mined from supplementary tables of open-access papers
Resource: https://rummagene.com/

Genes (58):
ADAMTS16 CALCR CDH11 CHODL CPLX1 CTNNA2 DAB1 DCHS2 DLC1 DUOX1 EPHA7 FAT4 GFRA1 GPR6 GRB10 HERC3 IMPACT IRX5 ITCH KANK2 KCNA4 LARGE2 LUZP2 MAD1L1 ME1
MEIS1 MPP2 MTMR7 NMBR NR2F2 OCIAD1 ODAD1 P2RX2 PTPRB RAB34 RARA RASL10B RNF207 RPS7 SATB2 SIX2 SLC16A11 SLC25A21 SOX1 SPAG17 SPART SSBP3 ST8SIA3 TBX4 TBX5
TMC5 TMEM131 TNRC18 VSTM2A WDR72 ZFP28 ZNF454 ZNF880

Set: PMC9304422-41698 2022 295 MOESM3 ESM.xlsx-DM Basophils-Genes DMPK
Study: PMC9304422
